Organism: Mus musculus
Source: Gene Ontology annotations
Aspect: molecular function
Evidence codes: IBA biological aspect of ancestor; IDA direct assay; IEA electronic annotation; ISO sequence orthology; ISS sequence or structural similarity

Genes annotated directly (1):
- Abo (ABO, alpha 1-3-N-acetylgalactosaminyltransferase and alpha 1-3-galactosyltransferase): enables, IDA PMID:11278752; IDA (part of oligosaccharide biosynthetic process) PMID:11278752; IEA; ISS; 2 more

GO term: glycoprotein-fucosylgalactoside alpha-N-acetylgalactosaminyltransferase activity
Catalysis of the reaction: UDP-N-acetyl-D-galactosamine + glycoprotein-alpha-L-fucosyl-(1,2)-D-galactose = UDP + glycoprotein-N-acetyl-alpha-D-galactosaminyl-(1,3)-(alpha-L-fucosyl-(1,2))-D-galactose.
Identifier: GO:0004380
Parent terms: is a acetylgalactosaminyltransferase activity; is a catalytic activity, acting on a glycoprotein
